Set: BLOOD MODULE 1 7 MHC RIBOSOMAL PROTEINS
Species: Homo sapiens
Database: SignatureDB (Staudt laboratory)

Genes (78):
- ACTB
- ACTG1
- B2M
- TMA7
- CFL1
- EEF1A1
- EEF1G
- EEF2
- EIF1
- FTL
- GAPDH
- NOP53
- H3-3A
- HLA-A
- HLA-B
- HLA-C
- HLA-E
- HLA-G
- HNRNPA1
- PABPC1
- RPL10
- RPL10A
- RPL12
- RPL13
- RPL13A
- RPL17
- RPL17-C18orf32
- RPL18A
- RPL19
- RPL21
- RPL22
- RPL23A
- RPL24
- RPL27A
- RPL29
- RPL3
- RPL30
- RPL31
- RPL32
- RPL34
- RPL37
- RPL37A
- RPL38
- RPL39
- RPL4
- RPL41
- RPL7
- RPL7A
- RPL9
- RPLP0
- RPLP1
- RPS10
- RPS11
- RPS12
- RPS13
- RPS14
- RPS15
- RPS15A
- RPS16
- RPS17
- RPS18
- RPS2
- RPS20
- RPS23
- RPS24
- RPS27
- RPS28
- RPS29
- RPS3
- RPS3A
- RPS4X
- RPS6
- RPSA
- TMSB10
- TPT1
- TXNIP
- UBA52
- UBC
